microRNA set: mir-1296
Species: Homo sapiens
Database: miEAA, miRBase Family precursor

microRNAs (1):
hsa-mir-1296
